Gene set: MAP kinase activity
Species: Homo sapiens
Database: Harmonizome dataset GO Molecular Function Annotations 2025
Description: Catalysis of the reaction: protein + ATP = protein phosphate + ADP. This reaction is the phosphorylation of proteins. Mitogen-activated protein kinase; a family of protein kinases that perform a crucial step in relaying signals from the plasma membrane to the nucleus. They are activated by a wide range of proliferation- or differentiation-inducing signals; activation is strong with agonists such as polypeptide growth factors and tumor-promoting phorbol esters, but weak (in most cell backgrounds) by stress stimuli. (Gene Ontology, GO_0004707)
Link: http://amigo.geneontology.org/amigo/term/GO:0004707
Set type: molecular function
Association: gene-molecular function associations from curated gene annotations
Measurement: association by literature curation

Genes (15):
MAP3K7, MAPK1, MAPK10, MAPK11, MAPK12, MAPK13, MAPK14, MAPK15, MAPK3, MAPK4, MAPK6, MAPK7, MAPK8, MAPK9, NLK
